Organism: Gallus gallus
Source: Gene Ontology annotations
Aspect: biological process
Evidence codes: IBA biological aspect of ancestor; IEA electronic annotation

Genes annotated directly (3):
- C21orf59 (C21orf59 homolog): involved in, IEA
- CCDC65 (coiled-coil domain containing 65): involved in, IBA; IEA
- DRC1 (dynein regulatory complex subunit 1): involved in, IBA

Further genes annotated to more specific terms (11):
- BBS4 (Bardet-Biedl syndrome 4)
- CCDC40 (coiled-coil domain containing 40)
- CFAP20 (cilia and flagella associated protein 20)
- CFAP206 (cilia and flagella associated protein 206)
- CFAP43 (cilia and flagella associated protein 43)
- CFAP69 (cilia and flagella associated protein 69)
- DNAAF1 (dynein axonemal assembly factor 1)
- KIF9 (kinesin family member 9)
- MKKS (MKKS centrosomal shuttling protein)
- PRDM14 (PR/SET domain 14)
- TPPP2 (tubulin polymerization promoting protein family member 2)

GO term: regulation of cilium movement
Any process that modulates the rate, frequency, or extent of cilium movement, the directed, self-propelled movement of a cilium.
Identifier: GO:0003352
Synonyms: regulation of microtubule-based flagellum movement
Parent terms: is a regulation of microtubule-based movement
Regulates: regulates cilium movement
Child terms with annotated genes: positive regulation of cilium movement (2); regulation of cilium beat frequency (7); regulation of cilium movement involved in cell motility (8)
